Organism: Mus musculus
Source: Gene Ontology annotations
Aspect: biological process
Evidence codes: ISO sequence orthology

Genes annotated directly (1):
- Pi4k2a (phosphatidylinositol 4-kinase type 2 alpha): involved in, ISO

GO term: basophil degranulation
The regulated exocytosis of secretory granules containing preformed mediators such as histamine, serotonin, and neutral proteases by a basophil.
Identifier: GO:0002561
Parent terms: is a leukocyte degranulation; part of basophil activation involved in immune response; part of basophil mediated immunity
